PKNOX1
Homo sapiens, miEAA, miRTarBase mature

microRNAs (65):
hsa-miR-100-3p, hsa-miR-106a-5p, hsa-miR-106b-5p, hsa-miR-122-5p, hsa-miR-143-5p, hsa-miR-17-5p, hsa-miR-19a-3p, hsa-miR-19b-3p, hsa-miR-20a-5p, hsa-miR-20b-5p, hsa-miR-21-5p, hsa-miR-216b-3p, hsa-miR-25-3p, hsa-miR-27a-3p, hsa-miR-27b-3p, hsa-miR-3160-3p, hsa-miR-32-5p, hsa-miR-342-3p, hsa-miR-363-3p, hsa-miR-367-3p, hsa-miR-3689d, hsa-miR-377-3p, hsa-miR-377-5p, hsa-miR-4487, hsa-miR-4503,
hsa-miR-4514, hsa-miR-455-3p, hsa-miR-4692, hsa-miR-4777-3p, hsa-miR-4803, hsa-miR-488-3p, hsa-miR-500a-3p, hsa-miR-500a-5p, hsa-miR-504-3p, hsa-miR-513a-5p, hsa-miR-5186, hsa-miR-519a-3p, hsa-miR-519b-3p, hsa-miR-519c-3p, hsa-miR-519d-3p, hsa-miR-526b-3p, hsa-miR-548az-5p, hsa-miR-548t-5p, hsa-miR-552-3p, hsa-miR-558, hsa-miR-5693, hsa-miR-5698, hsa-miR-603, hsa-miR-6086, hsa-miR-6134,
hsa-miR-6499-3p, hsa-miR-6514-5p, hsa-miR-6516-5p, hsa-miR-6768-5p, hsa-miR-6808-5p, hsa-miR-6851-5p, hsa-miR-6880-5p, hsa-miR-6893-5p, hsa-miR-764, hsa-miR-7847-3p, hsa-miR-8485, hsa-miR-92a-3p, hsa-miR-92b-3p, hsa-miR-93-5p, hsa-miR-940
